Compound: 5-Hydroxyindole-3-acetic acid
Species: Homo sapiens
Database: DSigDB
Evidence: ChEMBL activity

Targets (2):
- HPGD (15-hydroxyprostaglandin dehydrogenase): Potency 22387.2 nM
- EHMT2 (euchromatic histone lysine methyltransferase 2): Potency 23778.1 nM
